Gene list: telomere-telomerase complex
Species: Homo sapiens
Database: Harmonizome dataset COMPARTMENTS Text-mining Protein Localization Evidence Scores
Description: A complex of DNA and protein located at the end of a linear chromosome that enables replication of the telomeric repeat sequences at the end of a linear chromosome. (Gene Ontology, GO_0070565)
Set type: cellular component
Association: protein-cellular component associations from automated text-mining of biomedical literature
Measurement: association by text-mining

Genes (13):
- TERT (telomerase reverse transcriptase)
- POT1 (protection of telomeres 1)
- TSHR (thyroid stimulating hormone receptor)
- MX1 (MX dynamin like GTPase 1)
- TERF1 (telomeric repeat binding factor 1)
- SKP1 (S-phase kinase associated protein 1)
- NKX2-1 (NK2 homeobox 1)
- IGF1R (insulin like growth factor 1 receptor)
- RET (ret proto-oncogene)
- RB1 (RB transcriptional corepressor 1)
- PTEN (phosphatase and tensin homolog)
- TP53 (tumor protein p53)
- HRAS (HRas proto-oncogene, GTPase)
